regulation of DNA metabolic process
Homo sapiens, Gene Ontology annotations

Any process that modulates the frequency, rate or extent of the chemical reactions and pathways involving DNA.

Identifier: GO:0051052
Synonyms: regulation of DNA metabolism
Parent terms: is a regulation of nucleobase-containing compound metabolic process; is a regulation of macromolecule metabolic process
Regulates: regulates DNA metabolic process
Child terms with annotated genes: regulation of DNA recombination (126); regulation of DNA replication (121); regulation of DNA repair (233); regulation of telomere maintenance (106); negative regulation of DNA metabolic process (131); positive regulation of DNA metabolic process (265); regulation of DNA strand elongation (17); regulation of strand invasion (1); regulation of DNA strand resection involved in replication fork processing (2); regulation of mitochondrial DNA metabolic process (5); regulation of meiotic DNA double-strand break formation (1); regulation of DNA catabolic process (7); regulation of DNA double-strand break processing (1); regulation of DNA biosynthetic process (80)
Aspect: biological process
Further genes annotated only to more specific terms: 472
Evidence codes: IEA electronic annotation

Genes annotated directly: involved in, IEA (7):
ACTR8, STN1, ACTR5, NFRKB, ATR, HMGB1, HMGB1P1
